# RUNX2 (RUNX family transcription factor 2)

Organism: Homo sapiens
Source: ChIP-Atlas target genes
Method: ChIP-seq peaks within 5 kb of the transcription start site, averaged over public experiments; at most 1,000 genes are listed

Genes ranked by mean peak score (1000):
BTRC, GSPT1, PSIP1, CYP51A1, MYEOV, DSTYK, SNAPC3, LNPEP, HYLS1, WDR24, USP30, NOTCH2NLA, NOTCH2NLC, CHST12, GTF2A2, ITGB2, FAM8A1, TMBIM4, NOTCH2, MYL12A, NUF2, BCL3, FRA10AC1, FLCN, GRHL3,
KMT2E, PRKCI, ZNF302, VPS37C, SUN1, GABPB1, NOTCH2NLB, CCIN, DOHH, MRPS23, NSFL1C, COA6, RUNX1, RXRA, RNF139, TPR, SNAP29, PI4KA, ODR4, ZNF500, TADA1, MFF, ZMYM4, CELF2, EIF1B,
TRIP11, COPS4, CD55, PTPN22, RAB3GAP1, AP1G1, CARMIL1, GPAA1, CCPG1, PIERCE2, KMT2A, ARID3B, RPS3A, CCNI, EXOSC4, NFIB, LGMN, FSCN1, HES1, SLC3A2, DCLRE1B, AP4B1, ASAP1, TTLL12, PROSER3,
HSPB6, PPFIBP2, MCC, GUK1, ESYT2, MAD1L1, DENND2D, BAIAP2, MOSPD3, CLDN12, SRSF5, FAF2, RMND5B, NAPA, NCOA3, MAD2L1BP, GCFC2, NFKB2, ZZZ3, DHX8, ZBTB45, SYT12, CNIH1, SUGCT, MPLKIP,
MCF2L, ACSS1, RHBDF1, MPG, PKIG, ZNF821, RBSN, THUMPD3, RSPH6A, TPM1, EMP3, ODAD1, TOX2, WWOX, OSBPL8, SNX12, ATAD2B, BPI, MPC1, LMNA, NOL4L, TUBB3, MC1R, ASNS, GSR,
SKA2, PRR11, SEPTIN9, FOXR1, DPY19L4, OGG1, CCDC88A, AURKAIP1, ZNF627, CSDE1, RIN1, CCDC97, LOC105372440, CEP63, ANAPC13, DEXI, CLEC16A, PALLD, TFAM, FKBP5, RNF43, NELFA, IQGAP2, MOB3A, IZUMO4,
ZNF341, SIKE1, GSK3B, TMEM267, SAXO1, RRAGA, ALDH3B1, VPS29, RAD9B, STING1, ARL6IP1, IPO4, RGS3, ATP2B4, CAST, SMG6, MICOS13, HSD11B1L, NFE2, OSMR, GZF1, NFKBIA, MED23, PTPN12, FUS,
H6PD, DYNC2H1, MSL2, RPS8, LYL1, API5, WDCP, SLC50A1, DPM3, BBS2, SPATC1L, HOOK2, IDE, MLX, COASY, CTTN, ARHGAP29, DMWD, MDM4, ZNF561, RASAL2, ENTPD5, BBOF1, ESCO1, THOC1,
MTMR12, ZNF181, WASL, SLC26A11, SGSH, WNT10B, TMEM71, PHF20L1, MRPS18C, HELQ, ACTG2, B3GALNT2, TTC33, PTK2, SIRT1, PLEKHG3, DSE, SPAG8, HINT2, NBN, KCTD6, VTA1, NMBR, ZYG11B, ABHD2,
ICE2, EMILIN1, EHD1, PPM1A, H2AX, RNFT1, POFUT2, SRSF2, MFSD11, OLFML3, NR4A2, AP2A2, TNRC6B, NAA16, MTRF1, LAMB2, TLN1, CREB3, SMAD3, NUP133, CBR4, COXFA4, RPL10A, ZNF148, RUNX3,
ABHD12B, PLEC, SDCCAG8, CEP170, XPC, LSM3, KANSL1L, RWDD2A, PGM3, SYTL2, BATF, NAT10, RASSF5, LYRM4, FARS2, PIK3R2, CLCC1, CHCHD3, ERCC1, SLX4IP, MKKS, MAP3K7CL, PPCDC, LOC102723451, C21orf140,
ZNF397, SECISBP2, CSK, ZNF83, PRMT3, ITGB7, PPIB, CHIC2, ATP5MC2, ZNF529, SERF2, ELL3, ATP6V0A1, ZNF335, SLC9B1, NFX1, C9orf72, NCBP3, STAT1, SPAG9, TBL1X, UTRN, SLC39A13, PDAP1, BUD31,
MMS22L, DUSP1, MARCHF3, HECTD1, ESRP2, NBEAL2, ZNF595, CCDC15, PLEKHA1, YY1AP1, DAP3, FTH1, SKI, GP1BA, PIKFYVE, ATP5F1B, SEC31A, RPS16, ARF3, ADIPOR2, SMAD7, SAC3D1, NDUFA2, IK, CCL26,
MRPS14, COPB1, NADK, GABARAPL1, TBL3, RNF151, FBLN2, PJA2, ATP5F1E, UBAC1, NDUFAF6, MYCBP2, FLNB, TAGLN2, POLR3B, H2AZ2, GREM2, APBA2, RFC2, EXD2, ADIPOQ, MGAT1, AVPI1, THBS3, MTX1,
ARHGAP39, CORO2B, HCCS, RAD23A, STX1A, TMCO6, SFR1, NTMT1, ZBED5, MYH9, FLYWCH1, EVPLL, UPP1, FCRL6, HRH2, KDM7A, DRAP1, C11orf68, DYNC1H1, SURF6, FCRLB, CNOT4, SLU7, PTTG1, FAM76B,
CEP57, CTH, RCOR1, GLRX5, ZSCAN31, TIMM17A, ACTN1, TMEM260, SSX2IP, RGL2, DPM2, UTS2B, CCDC50, GNA13, TMEM65, GPANK1, CSNK2B, C6orf47, MRPL38, USPL1, HMGB1, N4BP3, USP22, NKG7, RYK,
ITPR1, SMARCD2, PARP1, TMEM115, ASPSCR1, RUNX2, NT5DC3, UROC1, RRM2B, CHST13, C16orf54, SUCLG1, CYP20A1, USP32, DMXL1, GPR68, S100P, LATS1, POLI, SLC47A1, GNAI2, IFI27L1, DDX24, STMN3, GSE1,
DCP1B, MXRA8, ELAVL3, ZBED4, MPEG1, NFE2L1, PIM1, ATL1, SORBS1, PTAFR, GPR146, STK11IP, DCLRE1C, VOPP1, NUCB2, PARD6B, DYNLT2B, SLC27A3, PLEKHG4, LUZP1, ZNF22, BRIX1, IMPDH1, CRLF2, SYPL1,
RAB3D, HARBI1, ATG13, FDX1, EFCAB12, FBXO8, CEP44, ANKRD13D, USP3, MACC1, ITGB3BP, EFCAB7, CARD19, RPL32, TRMT6, MCM8, DIABLO, TWF2, COL1A1, ABLIM1, KRT8, RTEL1, USP6NL, ZNRF1, MAP1LC3B2,
INTS10, CYTH2, MAGEF1, SFXN5, ADCY4, SRM, ANKRD46, TIAL1, GPR39, SH3BP4, EML2, NKIRAS1, NPC2, ISCA2, REXO2, PSMA1, PYM1, DGKA, ILF3, CCDC9, HIF1AN, CALM2, RBM43, UVSSA, SNX30,
SEC14L1, ZNF652, FYCO1, TNFSF14, RCN2, PCDH1, ENDOU, DEF6, PUM2, TFPT, PRPF31, CCDC59, F13A1, PCM1, TMEM208, FBXL9P, LSP1, TSC22D2, CD82, MZF1, PARN, BFAR, ANKRD29, IL17RA, CD1A,
SLFN12L, ZNF879, TTC5, OSGIN2, DDX23, ZCCHC3, PDSS2, SERPINE1, RAD52, RIMOC1, RNF121, LOC100133315, MYL12B, TUBB, MDC1, DPP9, DEK, ARNT, NOXA1, MTMR4, SPATA13, HNRNPLL, FGF2, SCGB1C1, CIMAP1A,
TMEM248, ZNRF2, RAB37, LIN54, NTRK2, FBXL22, CLDND2, ZBTB38, TRIAP1, FLOT1, FAM135A, CHPF2, DMRTA1, UBALD2, GDF15, RAB35, LGALS2, SETX, PPA2, HTR5A, C5orf34, NHERF2, CANT1, SMARCC1, TMEM186,
PMM2, ARID1A, TMEM60, PHTF2, CIMAP1D, IER3, RAB4B, MIA, LAPTM5, KRI1, CDKN2D, KAT6B, FASLG, CTDP1, PPIL2, KLRD1, HELLS, FAM227B, DTWD1, ETFB, CEP20, ASB1, SEC23B, LTC4S, EXOC3L1,
E2F4, PLCXD2, SBF2, CARNMT1, MRPL58, BCL9, MTRNR2L2, MSH3, DHFR, NR1D2, POR, ARHGAP31, RPL22, CREBZF, RAD18, MRTFA, GAN, RAB24, PRELID1, MRPL16, CCDC124, NEIL1, THAP11, NUTF2, CENPT,
PRKAR2B, TC2N, SGO1, XPO6, SYTL3, LTBP1, SGK1, TRIB1, UPF3A, RBM18, MRRF, ATP1B1, GGA1, SPTBN4, BLVRB, ANXA2R, S100A11, CPNE5, BEGAIN, RABGAP1L, PHETA2, NAGA, VPS72, TASOR, ELAPOR1,
CFAP276, LSM14B, EPHA4, CNTRL, CERCAM, PFDN4, RPL18A, KDM3A, RESF1, AKAP13, HSP90B1, GPT, MEAK7, EFNA4, CAMSAP2, ARSG, ZBTB25, ZBTB1, ZKSCAN3, ELK3, PWWP3A, NREP, PLEKHG1, BIRC3, SLC33A2,
PGK1, FAM193A, TNRC6A, PALM2AKAP2, VPS36, CKAP2, ATG101, RPL36AL, MGAT2, MAN2C1, ZKSCAN2, CORO6, CLTCL1, GTPBP10, ANXA4, AAK1, VIPAS39, MTRNR2L8, AHSA1, CLCF1, ZC3H6, GPR148, PPP5D1P, CALM3, GSN,
DDX19B, AARS1, PSMC2, DNAJC2, KMT5B, RAD54L2, PRKAG1, BCL9L, MYBPC3, HEBP2, DDHD1, CKAP5, PACSIN2, SNX16, ENTPD6, RNPEPL1, ANKMY1, CEP112, ITFG2, WNT5B, WDR41, TRPC1, MNT, RMND1, DCPH1,
UXS1, H4C4, TNFRSF10B, RASA1, BZW1, IGSF10, NME7, BLZF1, TRIL, GPN1, CCDC121, S100A6, NCOR2, ENPP2, RGS2, TAS2R50, IL19, IL10, ECI1, TRPV2, RPAIN, NUP88, RNF44, SC5D, RFESD,
APBB1, HNRNPA0, TNIP1, CLN3, APOBR, SPHK2, RPL18, SACK1E, SERTAD2, NAPEPLD, PABPC1, WDR1, PSCA, DPH2, B4GALT2, ATP6V0B, PALS1, STK11, TSNAX, POLRMT, LRCH4, FBXO24, SP7, STAT6, POLR2J3,
MBD6, DDIT3, ZGPAT, ECT2, ARFRP1, EXD1, CHP1, DGKZ, PPP1R21, BEND3, TMEM86A, RBM15, CATSPERQ, SLC52A2, FBXL6, ASB2, STAU1, METTL15, KIF18A, PLD6, CTDSPL2, PTX3, INKA2, DDX20, CEP68,
BAHCC1, TFAP2A, SLC16A7, GADD45B, CFLAR, ST3GAL1, SMPD1, AP5B1, ASXL2, EPRS1, PKNOX2, CUEDC1, SLC16A6, TES, SIRAL2, ZNF692, SNTB2, MPHOSPH6, RASSF7, LMNTD2, PHF12, PIGK, TEX22, SSTR5, FZR1,
TRABD, TPGS1, MYOM3, TLE3, TMEM229B, JAML, LFNG, GNA11, FOXJ3, TIPE2, SLC7A8, SLC66A1, AKR7A2, ANKRD13C, PHYKPL, RERE, KANSL3, FER1L5, RAPGEF3, FNTA, SYNPO, CCDC30, SCGB1C2, PC, ZNF398,
LZTR1, FBXL17, SNRNP70, SCAMP4, ADAT3, TMEM205, CCDC159, BCAN, IL6R, CSGALNACT1, ARSA, ZMYND8, CTNNBL1, SH2D3C, SNRPA, ACTMAP, ATP9B, UBQLN4, LAMTOR2, KLRK1, PRDM11, ARL5A, CBLL1, AP1S2, WDR36,
PRMT2IP, NEIL3, CXorf58, ZBTB43, TSPAN14, SIT1, ZNF704, UBQLN1, ZNF408, ARHGAP1, USO1, TAF1B, TOP2B, ADAP1, RRAD, MYORG, LRRC59, ABCB6, STYK1, SLC17A9, NUDT9, DUS3L, NUFIP1, GPALPP1, TM9SF1,
NSUN6, HPS5, GTPBP3, GTF2H1, ANO8, PSMA3, FAM151B, MSH5, CLIC1, AKR1B1, ZNF3, ARID5B, EPHA2, FAABTP, ATAD2, ZNF839, MIA2, LACC1, CCDC122, REM2, ITGB3, ITGAE, H4C15, H4C14, GNB1,
NRDE2, SPAG4, LYST, HAPSTR1, MTRNR2L1, EEIG2, LAIR1, MANBAL, TENT4B, IL9, DHTKD1, BNIP3, SEMA5B, NEBL, PRPSAP1, MLEC, INTS4, GRK6, KCTD5, TTC39A, IFIT3, FOCAD, CFAP20, RPS29, MVB12A,
ZNF687, MYLIP, OTUD7B, ADAM8, ZNF318, ZCCHC9, RCOR3, LRRC58, TXNRD1, STAT3, CHCHD2, SFSWAP, DBNDD1, CCN5, MRPL53, BOD1L1, MEF2D, ARHGEF1, TEX46, KDM1A, COX6C, ARL5B, N4BP2, GLUL, TSSC4,
MSTO1, SNX15, TOM1, IL4I1, COQ2, ERBIN, TTC39C, RMDN2, MLLT1, ARHGAP35, LGALS1, LACTB, PRPF40B, ABRAXAS1, SCT, CDHR5, SRD5A3, EIF4A1, CDPF1, SPTY2D1, PSMD6, SLC12A2, COL16A1, MCM7, AP4M1
